CL-132115
Homo sapiens, Probes & Drugs

Targets (10):
- ALDH1A1 (aldehyde dehydrogenase 1 family member A1): biochemical pActivity 4.65
- HPGD (15-hydroxyprostaglandin dehydrogenase): biochemical pActivity 4.6
- HSP90AA1 (heat shock protein 90 alpha family class A member 1): biochemical pActivity 4.36
- KDM4E (lysine demethylase 4E): biochemical pActivity 4.55
- NPC1 (NPC intracellular cholesterol transporter 1): biochemical pActivity 6.75
- PHKA2 (phosphorylase kinase regulatory subunit alpha 2): biochemical pActivity 5.05
- PKM (pyruvate kinase M1/2): biochemical pActivity 4.85
- RAB9A (RAB9A, member RAS oncogene family): biochemical pActivity 6.4
- RORC (RAR related orphan receptor C): biochemical pActivity 5.1
- SMN1 (survival of motor neuron 1, telomeric): biochemical pActivity 6.55
